regulation of G protein-coupled receptor signaling pathway
Xenopus laevis, Gene Ontology annotations

Any process that modulates the frequency, rate or extent of G protein-coupled receptor signaling pathway.

Identifier: GO:0008277
Synonyms: regulation of G protein coupled receptor protein signaling pathway; regulation of G protein coupled receptor protein signalling pathway; regulation of G-protein coupled receptor protein signaling pathway; regulation of G-protein coupled receptor protein signalling pathway; regulation of G-protein-coupled receptor protein signalling pathway; regulation of GPCR protein signaling pathway
Parent terms: is a regulation of signal transduction
Regulates: regulates G protein-coupled receptor signaling pathway
Child terms with annotated genes: regulation of opsin-mediated signaling pathway (2)
Aspect: biological process
Evidence codes: IEA electronic annotation; ISS sequence or structural similarity

Genes annotated directly (1):
- usp20.L (ubiquitin specific peptidase 20 L homeolog): acts upstream of or within, ISS

Genes annotated directly: acts upstream of or within, IEA (14):
arrb1.S, arrb2.S, pdc.L, pdcl.S, ramp1.L, ramp1.S, ramp3.L, rgs10.L, rgs10.S, rgs14.L, rgs14.S, rgs6.L, rgs6.S, rgs9.L

Further genes annotated to more specific terms (2):
grk1.S, grk1.L
